# pentosyltransferase activity

Organism: Mus musculus
Source: Gene Ontology annotations
Aspect: molecular function
Evidence codes: IEA electronic annotation

Catalysis of the transfer of a pentosyl group from one compound (donor) to another (acceptor).

Genes annotated directly: enables, IEA (11):
Art1, Art2b, Art4, Art5, Mtap, Pnp, Pnp2, Qprt, Tymp, Upp1, Upp2

Further genes annotated to more specific terms (46):
- Sirt6 (sirtuin 6)
- Parp4 (poly (ADP-ribose) polymerase family, member 4)
- Ppat (phosphoribosyl pyrophosphate amidotransferase)
- Tiparp (TCDD-inducible poly(ADP-ribose) polymerase)
- Parp10 (poly (ADP-ribose) polymerase family, member 10)
- Parp12 (poly (ADP-ribose) polymerase family, member 12)
- Qtrt1 (queuine tRNA-ribosyltransferase catalytic subunit 1)
- Parp8 (poly (ADP-ribose) polymerase family, member 8)
- Xxylt1 (xyloside xylosyltransferase 1)
- Qtrt2 (queuine tRNA-ribosyltransferase accessory subunit 2)
- Tnks2 (tankyrase, TRF1-interacting ankyrin-related ADP-ribose polymerase 2)
- Ugt3a2 (UDP glycosyltransferases 3 family, polypeptide A2)
- Xylt2 (xylosyltransferase II)
- Potefam3a (POTE ankyrin domain family member 3A)
- Poglut1 (protein O-glucosyltransferase 1)
- Parp2 (poly (ADP-ribose) polymerase family, member 2)
- Gxylt1 (glucoside xylosyltransferase 1)
- Ankrd66 (ankyrin repeat domain 66)
- Large2 (LARGE xylosyl- and glucuronyltransferase 2)
- Poglut3 (protein O-glucosyltransferase 3)
- Parp3 (poly (ADP-ribose) polymerase family, member 3)
- Parp6 (poly (ADP-ribose) polymerase family, member 6)
- Nampt (nicotinamide phosphoribosyltransferase)
- Parp11 (poly (ADP-ribose) polymerase family, member 11)
- Aprt (adenine phosphoribosyl transferase)
- Poglut2 (protein O-glucosyltransferase 2)
- Parp16 (poly (ADP-ribose) polymerase family, member 16)
- Rxylt1 (ribitol xylosyltransferase 1)
- Gxylt2 (glucoside xylosyltransferase 2)
- Zc3hav1 (zinc finger CCCH type, antiviral 1)
- Arf4 (ARF GTPase 4)
- Tnks (tankyrase, TRF1-interacting ankyrin-related ADP-ribose polymerase)
- Parp1 (poly (ADP-ribose) polymerase family, member 1)
- Umps (uridine monophosphate synthetase)
- Lacc1 (laccase domain containing 1)
- Parp9 (poly (ADP-ribose) polymerase family, member 9)
- Art3 (ADP-ribosyltransferase 3)
- Large1 (LARGE xylosyl- and glucuronyltransferase 1)
- Sirt4 (sirtuin 4)
- Arl6 (ADP-ribosylation factor-like 6)
- Ugt3a1 (UDP glycosyltransferases 3 family, polypeptide A1)
- Xylt1 (xylosyltransferase 1)
- Neurl4 (neuralized E3 ubiquitin protein ligase 4)
- Sirt2 (sirtuin 2)
- Parp14 (poly (ADP-ribose) polymerase family, member 14)
- Hprt1 (hypoxanthine phosphoribosyltransferase 1)

Identifier: GO:0016763
Synonyms: transferase activity, transferring pentosyl groups
Parent terms: is a glycosyltransferase activity
Child terms with annotated genes: NAD+ poly-ADP-ribosyltransferase activity (25); amidophosphoribosyltransferase activity (1); nicotinate-nucleotide diphosphorylase (carboxylating) activity (1); orotate phosphoribosyltransferase activity (1); purine-nucleoside phosphorylase activity (4); tRNA-guanosine(34) queuine transglycosylase activity (2); pyrimidine-nucleoside phosphorylase activity (3); NAD+-dinitrogen-reductase ADP-D-ribosyltransferase activity (1); xylosyltransferase activity (13); nicotinamide phosphoribosyltransferase activity (1); purine phosphoribosyltransferase activity (2); NAD DNA ADP-ribosyltransferase activity (3); NAD+-protein mono-ADP-ribosyltransferase activity (24)
